mitochondrial large ribosomal subunit binding
Mus musculus, Gene Ontology annotations

Binding to a mitochondrial large ribosomal subunit.

Identifier: GO:0140978
Synonyms: mitochondrial ribosomal large subunit binding
Parent terms: is a ribosomal large subunit binding; is a mitochondrial ribosome binding
Aspect: molecular function
Evidence codes: IBA biological aspect of ancestor; IEA electronic annotation; ISO sequence orthology; ISS sequence or structural similarity

Genes annotated directly (7):
- Gtpbp6 (GTP binding protein 6 (putative)): enables, ISO
- Malsu1 (mitochondrial assembly of ribosomal large subunit 1): enables, ISS; IBA; IEA; ISO
- Ndufab1 (NADH:ubiquinone oxidoreductase subunit AB1): enables, ISS; IEA; ISO
- Mterf4 (mitochondrial transcription termination factor 4): enables, ISS; IEA; ISO
- Nsun4 (NOL1/NOP2/Sun domain family, member 4): enables, ISO; ISS
- Smim26 (small integral membrane protein 26): enables, ISS; ISO
- Gm55359: enables, IEA

Genes annotated directly: enables, IEA; ISO (4):
- Mpv17l2 (MPV17 mitochondrial membrane protein-like 2)
- Mrm2 (mitochondrial rRNA methyltransferase 2)
- Mtg2 (mitochondrial ribosome associated GTPase 2)
- Gtpbp10 (GTP-binding protein 10 (putative))
